# organic anion transport

Organism: Homo sapiens
Source: Harmonizome dataset GO Biological Process Annotations 2025
Set type: biological process
Association: gene-biological process associations from curated gene annotations
Measurement: association by literature curation

The directed movement of organic anions into, out of or within a cell, or between cells, by means of some agent such as a transporter or pore. Organic anions are atoms or small molecules with a negative charge which contain carbon in covalent linkage. (Gene Ontology, GO_0015711)

Genes (106):
SLC52A1 SLC2A8 CALHM3 LRRC8C SHOC2 ABCG2 SLC22A11 SLCO1B3-SLCO1B7 SLC22A6 SLC46A2 SLC35A2 CA4 SLC4A7 SLCO1B3 SLC17A1 NHERF1 SLC25A42 SLC17A9 SLC2A4 SLC35B1 CYB5R2 SLC22A8 LRRC8E SLC4A10 SLC4A9
CFTR SLC4A2 RHAG SLCO2B1 SLC2A1 SLC26A5 SLCO4A1 SLCO6A1 SLC25A23 SLC37A3 SLC2A3 SLC19A1 SLC25A4 ABCC11 CYB5R4 SLCO4C1 CALHM1 SLC2A2 SLC2A9 SLC2A10 LRRC8A SLC2A11 SLC4A1 SLC35A1 SLC35B3
SLC22A25 SLC35H1 SLC35D3 SLCO1A2 PANX1 SLC35B2 SLC35B4 SLC22A24 ABCC4 SLC2A6 SLC26A6 SLCO1B1 SLC75A1 SLC52A2 SLC25A17 SLC2A14 SLC4A11 SLC22A9 SLC23A1 SLC17A3 SLC2A5 SLC37A4 LRRC8D SLC35A3 SLC37A2
SLC4A5 SLCO3A1 SLC52A3 SLC25A19 ABCC6 SLC4A8 CPTP SLCO2A1 LRRC8B SLC25A24 SLC26A7 SLC39A8 SLC35D4 SLC22A7 SLCO1C1 SLC25A25 SLC4A3 SLC37A1 CYB5R5 SLC22A3 SLCO5A1 SLC25A41 SLC2A7 SLC22A12 CYB5R1
SLC22A10 MGST1 SLC44A4 ABCC5 SLC22A13 SLC4A4

Link: http://amigo.geneontology.org/amigo/term/GO:0015711
